Structure: lateral transverse muscle cell
Species: Drosophila melanogaster
Database: Alliance of Genome Resources curated wild-type expression
Description: Any muscle cell (FBbt:00005074) that is part of some lateral transverse muscle (FBbt:00058305).
Identifier: FBbt:00000472
Parent terms: is a transverse muscle cell; is a larval external muscle cell; part of lateral transverse muscle
Child terms with annotated genes: segment border muscle cell (21); mesothoracic lateral transverse muscle cell (3); metathoracic lateral transverse muscle cell (3); A1-7 lateral transverse muscle cell (18); muscle cell of lateral transverse muscle 1 (8); muscle cell of lateral transverse muscle 2 (11); muscle cell of lateral transverse muscle 3 (10); muscle cell of lateral transverse muscle 4 (8)

Genes expressed here (3):
- Dr (Drop): (embryonic stage 14, in situ reporter) PMID:10610031; (embryonic stage 15, in situ reporter) PMID:10610031
- ko (knockout): (embryonic stage 14, RNA in situ) PMID:9311990
- Tsp (Thrombospondin): (embryonic stage 14, RNA in situ) PMID:17482800

Further genes annotated to more specific terms (29):
ap, ara, bon, caup, Con, Delta, drl, esg, gsb-n, htl, Ip6k, Kr, lad, lbe, lbl, lms, Mp20, mtSSB, org-1, Pax, Poxm, rost, Sema5c, side-IV, spz,
spz5, sr, Ten-m, Wnt5
